Organism: Homo sapiens
Source: Enrichr library Rummagene signatures
Set type: gene sets mined from supplementary tables of open-access papers
Resource: https://rummagene.com/

Labelled up (10):
- ANTXR2 (ANTXR cell adhesion molecule 2)
- APEX1 (apurinic/apyrimidinic endodeoxyribonuclease 1)
- ATP2B4 (ATPase plasma membrane Ca2+ transporting 4)
- ELN (elastin)
- GSPT1 (G1 to S phase transition 1)
- PAFAH1B2 (platelet activating factor acetylhydrolase 1b catalytic subunit 2)
- PTGFRN (prostaglandin F2 receptor inhibitor)
- STX4 (syntaxin 4)
- STX7 (syntaxin 7)
- TGFB1 (transforming growth factor beta 1)

Gene list: PMC7641822-12964 2020 669 MOESM10 ESM.xlsx-Unique In TenX-10 Common Elements In TenX-MyoX UP And TenX-FibX UP
Study: PMC7641822
